# Pseudoepiphyses of the proximal phalanges of the hand

Organism: Homo sapiens
Source: Human Phenotype Ontology gene annotations

A secondary ossification center in the proximal phalanges of the hand that is distinct from the normal epiphysis that does not contribute to the longitudinal growth of a tubular bone.

Genes with this phenotype in their diseases (2):
- NPR3 (natriuretic peptide receptor 3): Boudin-Mortier syndrome (OMIM:619543, 4/4)
- RAB23 (RAB23, member RAS oncogene family): RAB23-related Carpenter syndrome (OMIM:201000)

Identifier: HP:0010275
Parent terms: is a Pseudoepiphyses of the phalanges of the hand; is a Abnormality of the epiphyses of the proximal phalanges of the hand
Child terms with annotated genes: Pseudoepiphysis of the 1st metacarpal (1)
